ANKIB1 (Homo sapiens): relations recorded in curated interaction databases

ANKIB1 interacts with CEP250 (BioGRID) [PMID 23443559]; HNRNPL (BioGRID) [PMID 28611215]; KPNA2 (BioGRID) [PMID 21988832]; MYC (BioGRID) [PMID 29467282]; NR4A1 (IntAct/BioGRID) [PMID 20195357]; TSC1 (IntAct/BioGRID) [PMID 21653829]; UBC (BioGRID) [PMID 16196087, 31699778]; UBE2L3 (BioGRID) [PMID 29643511]; VIRMA (BioGRID) [PMID 29507755].